GO term: hydrolase activity, acting on carbon-nitrogen (but not peptide) bonds, in cyclic amides
Species: Candida parapsilosis CDC317
Database: Gene Ontology annotations
Description: Catalysis of the hydrolysis of any non-peptide carbon-nitrogen bond in a cyclic amide.
Identifier: GO:0016812
Parent terms: is a hydrolase activity, acting on carbon-nitrogen (but not peptide) bonds
Child terms with annotated genes: hydroxyisourate hydrolase activity (1)
Aspect: molecular function
Evidence codes: IEA electronic annotation

Genes annotated directly (2):
- DAL1 (allantoinase): enables, IEA
- URA4 (dihydroorotase): enables, IEA

Further genes annotated to more specific terms (1):
- CPAR2_406950 (uncharacterized protein)
